SLC4A2 (Homo sapiens): relations recorded in curated interaction databases

SLC4A2 interacts with ACKR2 (BioGRID) [PMID 33961781]; ADGRE5 (BioGRID) [PMID 33961781]; ADGRG5 (BioGRID) [PMID 33961781]; APEX1 (BioGRID) [PMID 28986522]; APLNR (IntAct/BioGRID) [PMID 28514442, 33961781]; ARF6 (BioGRID) [PMID 34079125]; ATL3 (IntAct/BioGRID) [PMID 26496610]; ATP2A1 (BioGRID) [PMID 34079125]; ATP2B2 (IntAct/BioGRID) [PMID 28514442, 33961781]; ATXN1 (IntAct/BioGRID) [PMID 23275563]; B3GAT1 (BioGRID) [PMID 34079125]; B4GAT1 (BioGRID) [PMID 33961781]; BCAP31 (BioGRID) [PMID 34079125]; C11orf52 (BioGRID) [PMID 34079125]; CA2 (HPRD) [PMID 10820026]; CANX (BioGRID) [PMID 35271311]; CAV1 (BioGRID) [PMID 34079125]; CCDC47 (BioGRID) [PMID 35271311]; CCR6 (BioGRID) [PMID 33961781]; CDC42 (BioGRID) [PMID 31871319]; CFTR (IntAct) [PMID 36012204]; CLGN (BioGRID) [PMID 33961781]; CMTM5 (BioGRID) [PMID 33961781]; CRELD1 (BioGRID) [PMID 33961781]; DHCR24 (BioGRID) [PMID 33961781].
SLC4A2 interacts with DNAJC1 (BioGRID) [PMID 33957083]; DNAJC5 (BioGRID) [PMID 33957083]; ELL2 (IntAct/BioGRID) [PMID 26496610]; ELOVL5 (BioGRID) [PMID 34079125]; EPB42 (HPRD) [PMID 2968981]; ESR1 (BioGRID) [PMID 23403292]; F2RL1 (BioGRID) [PMID 33961781]; FAM241A (BioGRID) [PMID 35271311]; GABRE (BioGRID) [PMID 26186194]; GAPDH (IntAct) [PMID 20980406]; GJA1 (BioGRID) [PMID 34079125]; GJD3 (BioGRID) [PMID 34079125]; GPR17 (BioGRID) [PMID 33961781]; GPR182 (BioGRID) [PMID 33961781]; GPR21 (IntAct/BioGRID) [PMID 28514442, 33961781]; GPR52 (BioGRID) [PMID 26186194, 33961781]; HRAS (IntAct) [PMID 30194290]; HSD17B11 (BioGRID) [PMID 34079125]; HSD3B7 (BioGRID) [PMID 34079125]; KCNA6 (BioGRID) [PMID 26186194]; KCNK1 (BioGRID) [PMID 33961781]; KCNK3 (IntAct) [PMID 36012204]; KDELR3 (IntAct/BioGRID) [PMID 28514442, 33961781]; KRAS (IntAct/BioGRID) [PMID 30194290, 34079125]; KRTCAP2 (BioGRID) [PMID 33961781].
SLC4A2 interacts with LAMP1 (BioGRID) [PMID 34079125]; LAMTOR1 (BioGRID) [PMID 34079125]; LGALS1 (BioGRID) [PMID 33961781]; LGALS3 (IntAct/BioGRID) [PMID 26186194, 28514442, 33961781]; LGALS8 (IntAct/BioGRID) [PMID 26186194, 28514442, 33961781]; LGALS9 (BioGRID) [PMID 31995728]; LGALS9B (BioGRID) [PMID 33961781]; LGALS9C (IntAct/BioGRID) [PMID 26186194, 28514442, 33961781]; LIN54 (IntAct) [PMID 17531812]; LMAN2 (BioGRID) [PMID 33961781]; LMBR1L (BioGRID) [PMID 31073040]; LPAR2 (BioGRID) [PMID 33961781]; MOV10 (BioGRID) [PMID 22658674]; MS4A15 (BioGRID) [PMID 33961781]; NKAIN1 (BioGRID) [PMID 33961781]; NMUR2 (BioGRID) [PMID 33961781]; NRAS (IntAct/BioGRID) [PMID 30194290, 30639242]; NXF1 (BioGRID) [PMID 22658674]; OCLN (BioGRID) [PMID 34079125]; OPALIN (BioGRID) [PMID 33961781]; OR10H2 (BioGRID) [PMID 33961781]; OR4N2 (BioGRID) [PMID 33961781]; OR52I1 (BioGRID) [PMID 33961781]; OR5H1 (BioGRID) [PMID 33961781]; OR6T1 (BioGRID) [PMID 33961781].
SLC4A2 interacts with P2RY1 (BioGRID) [PMID 33961781]; P2RY2 (BioGRID) [PMID 33961781]; P2RY8 (BioGRID) [PMID 33961781]; PANX1 (BioGRID) [PMID 34079125]; PTGIR (IntAct/BioGRID) [PMID 28514442, 33961781]; PTH1R (IntAct/BioGRID) [PMID 26186194, 28514442]; RAB2A (BioGRID) [PMID 34079125]; RAB35 (BioGRID) [PMID 34079125]; RAB5C (BioGRID) [PMID 34079125]; RAB7A (BioGRID) [PMID 34432599]; RAC1 (BioGRID) [PMID 31871319]; RAC3 (BioGRID) [PMID 31871319]; REP15 (BioGRID) [PMID 33961781]; RETREG3 (IntAct/BioGRID) [PMID 26186194, 28514442, 33961781]; RHOA (BioGRID) [PMID 31871319]; RHOF (BioGRID) [PMID 31871319]; RHOG (BioGRID) [PMID 31871319]; RHOJ (BioGRID) [PMID 31871319]; RHOQ (BioGRID) [PMID 31871319]; RHOU (BioGRID) [PMID 31871319]; RIGI (BioGRID) [PMID 32513696]; RPN1 (BioGRID) [PMID 32788342, 34079125]; RPN2 (BioGRID) [PMID 34079125]; RXFP1 (BioGRID) [PMID 33961781]; S1PR4 (BioGRID) [PMID 33961781].
SLC4A2 interacts with SEC61B (BioGRID) [PMID 34079125]; SIDT2 (BioGRID) [PMID 33961781]; SIGMAR1 (BioGRID) [PMID 33961781]; SLC30A2 (BioGRID) [PMID 33961781]; SLC39A4 (BioGRID) [PMID 26186194, 33961781]; SLC39A8 (IntAct/BioGRID) [PMID 28514442]; SLC41A3 (BioGRID) [PMID 33961781]; SLC4A8 (IntAct/BioGRID) [PMID 28514442, 33961781]; SPDEF (IntAct/BioGRID) [PMID 26186194, 28514442, 33961781]; SRARP (IntAct/BioGRID) [PMID 28514442, 33961781]; STARD3NL (BioGRID) [PMID 33961781]; STX4 (BioGRID) [PMID 34079125]; STX7 (BioGRID) [PMID 34079125]; TBXA2R (BioGRID) [PMID 33961781]; TGOLN2 (BioGRID) [PMID 35696571]; THOC2 (IntAct/BioGRID) [PMID 26496610]; TMC4 (BioGRID) [PMID 33961781]; TMEM63A (BioGRID) [PMID 33961781]; TMT1A (BioGRID) [PMID 34079125]; TSPAN15 (BioGRID) [PMID 33961781]; TTYH1 (BioGRID) [PMID 33961781]; UGT2B7 (IntAct) [PMID 24366439]; USP48 (BioGRID) [PMID 36607699]; VIPR1 (BioGRID) [PMID 33961781]; VIPR2 (BioGRID) [PMID 33961781].
SLC4A2 interacts with XPR1 (IntAct/BioGRID) [PMID 28514442, 33961781]; ZFPL1 (BioGRID) [PMID 34079125]; ZRANB1 (BioGRID) [PMID 35944360].